Organism: Mus musculus
Source: miEAA, GO Annotations indirect mature

microRNAs (7):
- mmu-miR-146a-3p
- mmu-miR-146a-5p
- mmu-miR-148a-3p
- mmu-miR-17-5p
- mmu-miR-19b-3p
- mmu-miR-7b-5p
- mmu-miR-98-5p

microRNA set: central nervous system morphogenesis (GO:0021551)
